Organism: Homo sapiens
Source: Probes & Drugs

Targets (6):
- TGR: biochemical pActivity 4.0
- TP53 (tumor protein p53): biochemical pActivity 4.65
- CYP2C19 (cytochrome P450 family 2 subfamily C member 19): biochemical pActivity 4.9
- CYP3A4 (cytochrome P450 family 3 subfamily A member 4): biochemical pActivity 5.65
- CYP2C9 (cytochrome P450 family 2 subfamily C member 9): biochemical pActivity 4.9
- CYP1A2 (cytochrome P450 family 1 subfamily A member 2): biochemical pActivity 4.4

Compound: PD231858
